Set: PMC7363763 F2
Species: Homo sapiens
Database: Enrichr library PFOCR Pathways 2023
Study: PMC7363763
Set type: genes read from a pathway figure of a published paper
Resource: https://pfocr.wikipathways.org/

Genes (9):
- SHH (sonic hedgehog signaling molecule)
- PTCH1 (patched 1)
- GPR161 (G protein-coupled receptor 161)
- NOTCH1 (notch receptor 1)
- SUFU (SUFU negative regulator of hedgehog signaling)
- SMO (smoothened, frizzled class receptor)
- DLL4 (delta like canonical Notch ligand 4)
- GLI2 (GLI family zinc finger 2)
- EVC (EvC ciliary complex subunit 1)
